Transcription factor: Elf4 (E74 like ETS transcription factor 4) (part 1 of 2)
Species: Mus musculus
Database: TFLink, small- and large-scale evidence

Targets (6119):
Ap2s1, Gm20695, Atp6v1a, Atox1, Wdr19, Tsg101, Ranbp1, Kazald1, Laptm5, Cflar, Kifc5b, Rnf25, Malsu1, Ndufa12, Tmx2, Abhd4, Brap, C5ar2, Slu7, Snf8, Acbd5, Acox1, Eml3, Rnf121, Clp1,
Lair1, Sult6b2, Krr1, Ncoa7, Rp9, Ginm1, Tle2, Zc3h3, Polr2i, Slc38a12, Tirap, Thada, Snupn, Smim11, Slc38a10, Eif3g, Zfp687, Cib1, Mmgt1, Bloc1s6, Vps16, Golgb1, Cd22, Bad, Ss18,
Arid3b, Tgoln1, Abtb1, Cntd1, Stat5b, Ralbp1, Psmb7, Fmo5, Exosc7, Ifit1bl1, Tas1r1, Lfng, Edem2, Rfx5, Erlec1, H2ac23, Dbp, Haus6, Wdr48, Nr2c2, Slc27a1, Hspbap1, Dpy19l1, Stk24, Osgepl1,
Dnaja3, Pdhb, Myo1b, Tbc1d4, Zfp54, Csnk2b, Mbnl1, Nbdy, Mdc1, 3300002I08Rik, Fubp3, Vsir, Mapk7, S100a4, Klhl18, Rpp21, Zfp619, Snapc5, Tpcn2, Vps37c, Eif2s3x, Rps5, Kif19a, Tspan4, Lancl1,
Kctd2, Cfap210, Tmed9, Ccrl2, Arid1a, Tk2, Fmn1, Osbpl11, Msn, Akt2, Sestd1, Snw1, Klf13, Plcxd2, Psma4, Esyt1, Parvb, Atat1, Pars2, Mctp1, Rpl27, Dvl2, Stk38l, Fam111a, Bin3,
Stat6, Npat, Tubb4b, Zfp12, Lpcat3, Smap2, Rad21, Rad54b, Pim2, Rad23a, Cnnm2, Smc2, Vac14, Surf1, Ubqln4, Dcaf6, Ticam2, Qser1, Zfp180, Piga, Ifi47, Srsf11, Lgals3bp, Zfp101, Uqcc1,
Daglb, Hes6, Tor4a, Vps33b, Srbd1, Atp8b4, Cebpe, Mrpl34, Vwa5a, Trnt1, Tpm3, Mnt, Plekhm1, Tmem218, Grcc10, Bcl2a1c, Coq8a, Snu13, Swi5, Pycard, Gsto2, Gopc, Tfcp2, Trim14, Lmna,
Wfdc17, Zfp235, Fanci, Tbp, Mtmr6, Polr2j, Adprs, Cox20, Cog7, Sf3b6, Ptgs2, Tlcd3a, Nf1, Actr2, Cd40, Dcaf12, Camk1, Ing5, Rabl3, St7l, P2rx4, Slc39a4, Pram1, Efcab14, Vwf,
Npc2, Farsa, Ociad1, Lyz2, Zbtb9, Hace1, Tor1aip1, Nans, Mid1ip1, Kifap3, Rdh14, Cyb561a3, Tgtp2, Csnk1g1, Rdh13, Polr3k, Mcm10, Ccnq, Thap2, Arf3, Bcas3, Zfp771, Cfap20, Card9, Oip5,
Vipas39, Mknk2, Abcd4, Hnrnpdl, Atxn2l, Virma, Ccdc93, Alg2, Uap1, Rpl11, Acap2, Naa50, Dhrs11, Ptges3, Senp5, Hps6, Spag9, Aggf1, Degs1, Reps1, Nubp2, Sf3b4, Arpc3, Socs4, Lyrm1,
Snrpg, Abi1, Sat1, Samd8, Rin3, Dnajc2, Nek4, Rsbn1l, Tmem167, Dnase2a, Atp5mf, Wdr93, Slc39a8, Hypk, Cchcr1, Pip4k2a, Zfp273, Copg2, Rrm1, Tnip1, Nudt12, Btbd2, Rbm39, Kpnb1, Akap13,
Snx19, Actn4, Msh2, Ube4a, Ckap2l, Cenpp, Znrf1, Trappc4, Zfp120, Caap1, Zfc3h1, Mpg, Rptor, Cert1, Stx12, Tmed7, Apbb3, Cdc25a, Aida, Natd1, Xpo7, Gm28305, Slc41a3, Fhip2a, Zfp85,
Mppe1, Gba2, Atg9a, Casp4, Eif3d, Mrpl9, Magohb, Btg1, Slc68a1, Cptp, Ccdc50, Ash1l, Atp5mc1, Wasl, Epb41, Havcr2, Specc1, Sh2b1, Prkcb, Pank3, Chd2, Dmxl1, Efcab12, Ptgr2, Rwdd2b,
Vkorc1, Lmnb1, Trim39, Cfap298, Cxcl2, Zfp455, Tmtc4, Chka, Irf2, Pask, Ywhae, Azin1, Letm2, H2-D1, E4f1, Fam43a, Stambp, Gcnt2, Msx2, Gdap2, Trio, Gucd1, Desi1, Kif2c, Gfm1,
Smpd3, Rsrp1, Atrnl1, Dynlrb1, Niban2, Ppp4c, Psmc2, Tmem123, Bard1, Cct8, Cd1d1, Samtor, Rnf144b, Dars2, Zmat1, Sirt6, Mbd2, Creb3, Gm527, Mlec, Pikfyve, Rps27, Hist1h2ap, Polr1g, Nr6a1,
Nup214, Pigm, Ptpn23, Eif2b4, Etfb, Psmd4, Tarbp2, Pgp, Rpl29, Klhdc2, Prkca, Inppl1, Wwox, Eya3, Pura, Meak7, Sf3b1, Rbbp9, Mtx1, Topbp1, Psmb1, Rpl21, Clec12a, Grk3, Eme2,
Dcun1d3, Imp3, Senp1, Fgl2, Zfp36l2, Rin2, Mtf1, Eif4g1, Spice1, Rnf216, Scaf1, Aurkaip1, Cd300ld, Zfp541, Trmt10a, Sptlc2, Il6ra, Dctn1, Cdc25c, Lrguk, Mcm3, Nuf2, Lrmda, Nckap1l, Dnajb11,
Ythdf3, Riox2, Akap8, Rnf8, Tlcd3b, Mapkapk3, Cfap57, Naa35, Spata2l, Zfp459, Ap1m1, Nmt1, Gm49486, Snrpe, Tnf, Ssr2, Dnajc13, Mak16, Trim62, Abhd2, Hyal2, Wdr59, Naip6, Spdye4b, Rspry1,
Abcc1, Syt11, Hspd1, Vps25, Nsun6, Fpgs, Egf, Twf1, C2cd2, Gm10778, Pknox1, Krit1, Ptafr, Slfn4, Casp2, Itfg2, Gtf2ird2, Eif2ak3, Pop7, Hat1, Esco2, Sf1, Yif1a, Psmd7, Slc25a1,
Utp14a, Lcp2, Nup153, Emc3, Fkbp8, Pias2, Vps13d, Hgs, Myo19, Mybbp1a, Abcf2, Cfap52, Snap29, Nme7, Maml2, Dhcr7, Ift22, Kctd18, Irgm1, Snx27, Dolk, Parpbp, Ccdc87, Asnsd1, Wdr55,
4930522L14Rik, Ca13, Rpl28, Zfp414, Elac2, Mrps17, Rtp4, Relch, Dcaf1, Dnajc8, Map1s, Ylpm1, Vmp1, Heatr1, Drosha, Mtrr, Sh3bgrl, Adgre1, Eif3i, Olfml3, Gtpbp6, Arap1, Pgap3, Tlr4, Asb6,
Adck2, Dctn3, Ccl9, Rab42, Nherf1, Mavs, Ftsj1, Cercam, Pdcd6, Pex7, Ppdpf, Lrch4, Bsn, Zbtb17, Mocos, Rgs19, Hmgcs1, Mib2, Eef2, Slc60a2b, Agfg2, Cln5, Chd1l, Ptpn7, Gm20390,
Ascc1, Pwp1, Sqor, Bola3, Dtwd2, Rbfa, Wdfy1, Fbxo36, Mia3, Mettl14, Zfp398, Wdpcp, Hnrnph2, Bend6, Ap5z1, Zfp467, Ier3ip1, Cyp51, Zfp558, Cdadc1, Vps45, Fdx2, Cybb, Nck1, Gpr137,
Nhp2, Rab5b, Rfc2, Fgfr1op2, Pcnx3, Sys1, Entpd7, Tnrc6b, Myg1, Kif20a, Myo1f, Hcls1, Phf7, Sdcbp, Gm9776, Adprh, Naf1, Thoc6, Ndufaf3, Txnrd2, Scyl2, Tusc2, Gnl2, Dcaf11, Ppp1r11,
Spi1, Srsf3, Hipk1, Rmdn1, Slc25a3, Ncaph, Lamp2, Snrnp200, Paf1, Josd2, Mrps35, Zfp408, Polr3c, Zfp597, 4933406P04Rik, Eif3b, Pgghg, Tmem63a, Ccnd3, Top3b, Gm20503, Emilin1, Frs2, Gpaa1, Senp8,
Hdgf, Tbccd1, Tmf1, Dennd1b, Cdkl3, Slc25a25, Lman2, Sfi1, Capn7, Arid3a, Chaf1a, Fzd7, Lrrc8c, Atp5mj, Grk2, Ophn1, Leng8, Cap1, Becn1, Pigs, Col11a2, Tnni2, Ccnt1, Trim41, Hnrnpa3,
Mrpl57, Cd53, Il4i1, Mrpl20, Mttp, Egln1, Csnk1a1, Mdn1, Baz1a, 9430015G10Rik, Cntrob, Ccdc61, Mutyh, Pck2, Abhd17a, Slc29a2, Mrpl52, Bcl11a, Muc1, Siae, Kif14, Sema3b, Zgpat, Foxo3, Dnph1,
Clptm1, Rab11fip2, Tnfsf12, Nsun3, Dtx3l, Usp21, Atosa, Rbbp5, Il1r1, Tfpt, Hnrnpa2b1, Mllt1, Nppb, Tmppe, G3bp1, Inpp5k, Ptges2, Timmdc1, Eif3f, Adam15, Btnl9, Micos13, Vps39, Mrps24, Ahdc1,
Xpot, Plaa, Tmem259, Ccl7, Commd1b, Tmem138, Oplah, Hnrnpll, Ubxn6, Zfp61, Icmt, Spsb2, Rps12, Mtg2, Prmt3, Smc1a, Gmps, Zfp275, Stoml2, Def6, Dbt, Zfp46, Cryl1, Manbal, Atp5f1a,
Foxp1, Ddx1, Washc2, Orc2, Plekhg2, Atg7, Hspa5, Pum2, Pwwp2a, Xrcc6, Cdca3, Tgds, Trpm4, Polr1c, Sesn2, Pla2g2e, Socs5, Suclg1, Shq1, Clic5, Anapc10, Bckdhb, Zfp865, Rhog, Zfp366,
Emc1, Naa60, Tars3, Gramd1b, Ywhab, Gpr19, Cenph, Sgsm2, Insig2, Tent5d, Slc25a17, Plpp5, Wbp2, Mgl2, Spns3, Tmem176a, Rnf214, Rps25, Ppme1, Gpr132, Tomm20, Wipf1, Vps11, Vps28, Det1,
Dennd1c, Tmsb4x, Wdfy2, Znrd2, Gon7, Jagn1, Lrrc73, Catsperg1, Pick1, Psmb4, Kcnj2, Gmppb, Strada, Mib1, Phf5a, Serhl, Ptp4a2, Rpl13a, Mtif3, Ralgds, Atp5f1e, Spef1l, Cenpl, Atg12, Spg21,
Dop1b, Oxsr1, Abcf1, Mndal, Washc5, Ufc1, Wdr43, Eapp, Sms, Afg1l, Rwdd4a, Zfp397, Ramp1, Ctu2, Trmt61a, Gspt1, Tpcn1, Rita1, Ythdc1, Trmt112, Rdh5, Tfb1m, Kri1, Dyrk3, Tnfrsf26,
Rgl3, Cpsf3, Ncapg, Poldip3, Gpatch2, Ints4, Dapk3, M6pr, Coa4, Ecsit, Ngrn, Lipa, Spring1, Zfp94, Noc3l, Mospd2, Golga1, Ift122, Actb, Gm49342, Wrnip1, Eif4a3, Rft1, P2ry12, Cdc5l,
Atxn3, Cd300lf, Ncstn, Upf3b, Cox14, Ccdc47, Mob2, Zfp712, Trappc12, Peds1, Tcf19, Arhgef1, Cc2d1a, E2f2, Maea, Gcnt1, Hnrnpul2, Erbin, Fbxo45, Scamp4, Tmbim1, Med8, Rab11b, Camkmt, Tmem258,
Sp110, Ppp4r3b, Rtf1, Deptor, Odad4, Med31, Plpp1, Cog6, Tmem201, Samsn1, Dda1, Ttf1, Actl6a, Cdc37l1, Clec16a, Cyp4f13, Gan, Swt1, Klhl20, Rragc, Lsm8, Ddx47, Sptan1, Dctn2, Pbdc1,
Zfp707, Spcs1, Elp1, Ttf2, Zfp825, Ppard, Hsdl2, Cenpa, Ranbp10, Acad12, Rgs14, Brd10, Usp5, Taf5l, Tor1a, Rab5c, Mapkapk2, Rab5if, Nol12, Slc35c1, Atg2a, Mcm3ap, Ift43, Trdmt1, Smim29,
Nlrx1, Ndc1, Tango2, Zfp787, Lrrc59, Mkks, Tcerg1, Ap2a2, Timm8b, Galnt12, Zfp945, Cdiptos, Camta2, Fam53a, Med21, Als2cl, Map4, Nde1, Chfr, Ccnb2, Arfip2, Cnnm4, Sgms1, Serpini1, Otud5,
Ogfod1, Calu, Ppm1h, Pin4, Snrpa, Flna, Slc25a11, Dzip3, Tatdn1, Csnk2a1, Zfp202, Cycs, Zmat3, Stk16, Slc13a1, Itga4, Sec22b, Zkscan8, Fbl, Mpv17l2, Mrpl35, Trim47, Cnppd1, Tnnt1, Emsy,
Gabarap, Gigyf2, Txndc11, Cfap126, Rint1, Slc25a46, Slc35a5, Jmjd8, Zfp324, Cep44, H2bc9, Smarcad1, Sgtb, Gpbp1l1, Zfp1006, Rnf41, Anapc13, Slc6a12, Sar1b, Tulp4, Il27, Supt16, Brpf1, Desi2, Kcnj10,
Plrg1, Trp53, Rps3a1, Tm9sf4, Ccl6, Etfrf1, Uxs1, Mbd3, Polg, Secisbp2, Lyrm7, Ms4a6b, Tex22, Ckm, Meis2, Wapl, Trmo, Slc12a7, Smpd1, Abca3, Ssmem1, Inpp4b, Kdr, Polh, Fam76b,
Snx32, Kansl3, Arf2, Zfp369, Klhl36, Nt5c, Elp6, Nlk, Nfxl1, Klhl28, Ptk2b, Snrpd1, Stx7, Gpn3, Gnptg, Cacybp, Ppp1r16a, Slc6a6, Btd, Katna1, Nf2, Zswim6, Herpud2, Ubxn8, Cwc25,
Aftph, Gtpbp2, Rnf168, Slc60a2a, Mto1, Aqr, Snapc1, Klf16, Yipf5, Shprh, Mrpl27, Fermt3, Kmt2e, Junb, Stk11ip, Ube2g1, 6430550D23Rik, Mrpl58, Pradc1, Abl1, H2-T10, Cdc27, Atl3, Zfp709, Dbf4,
Isyna1, Slc68a2, Ergic2, Kctd13, Nab1, Trim23, Dnaaf5, Atp5me, Selenok, Zfp729a, Serpinb6a, Lysmd4, Pak1ip1, Ube2v2, Jak1, Nudt1, Rnf114, Zfpl1, Ppp2r5a, Txlnb, Zfand3, Zfp719, Fut7, Rnasek, Slc11a1,
U2surp, Pigo, Mcee, Ccdc51, Mrps15, Tbrg1, Aaas, Dhx30, Tpr, Eif4g3, Trim34a, Gm28044, Bcl10, Rab11fip1, Fignl1, Rell2, Spopl, Rgmb, Eif4e, Bag1, Nkiras1, Slc50a1, Rps20, Med28, Cacna1a,
C8g, Zfp839, Adgre5, Ubac2, Slc35a2, Atg4d, Arc, Eif4g2, Fbxo48, Tnfaip8l1, Dazap1, Mcur1, Rexo1, Tmbim6, Slc35a3, Osbpl5, Prkar1b, Pdlim5, Spred2, Cbfb, Utp15, Dpm1, Rnf4, Tmem221, Adh5,
Chtf8, Themis2, Acot8, Herpud1, Ccdc12, Slc35b3, Fam161b, Nudt8, Efnb1, U2af2, Coasy, Gmfb, Vapa, Fundc1, Zmym6, Hps3, Tlr3, Ap3s1, Usp35, Zfp160, Rnh1, Map3k9, Timm13, Lsm14b, Engase,
Pjvk, Bsdc1, Chmp5, Rps17, Atf6b, Nfat5, Fam114a2, Trim56, Add3, Bcl2l2, Tlnrd1, Cplane2, Fbxo22, Wbp1l, Clec4a2, Nudt13, Sec24c, Fundc2, Dcaf15, Scamp3, Ndufaf7, Ddx10, Kctd9, Mrps34, Aagab,
Tnfsf9, Prcc, Sema4d, Psmd2, Rnasel, Rps26, Mrps25, C730034F03Rik, Zmiz2, Fam131b, Gm19684, Irak2, Zfp64, Tatdn2, Tpt1, Ap2m1, Nln, Elmod2, Gtf3c2, Tubgcp5, Lamtor2, Gm10941, Heatr6, Zfp407, Serf2,
Ddx17, Spred3, Atp5pd, A830005F24Rik, Myo1c, Rasal2, Kat2b, Rpn1, Hpf1, Derpc, Tra2b, Gatb, Pip4k2c, Slc35b4, Nudt22, Arhgef10l, Ciao2b, Col15a1, Lrsam1, Lztfl1, Lrrc41, Fnta, Zfp995, Timm10, Ypel3,
Or10aa1, Palb2, Zfp821, Qars1, Tmem181a, Atg16l1, Oas1a, Abcg2, Ccdc13, Erg28, Timm10b, Ccdc17, Kif9, Nadk2, Brix1, Ky, Taf6l, Slc19a1, Zfyve16, Arl6ip4, Atg13, Nr2c2ap, Lbhd1, Alkbh3, Nr1h3,
Ccdc86, Clpb, Mterf4, Trappc3, Rpl38, Rnpc3, Imp4, Lmbr1l, Nol8, Exoc4, Map3k2, Phka1, Tbc1d13, Loxl3, Dock1, Prdm4, Slc25a14, Nop14, Ptpn4, Crlf2, Dot1l, Rpl34, Zfp316, Ccng1, Ndufs1,
Rom1, Dnai7, Dnajc24, Ap2b1, Comt, Jpt1, Traf6, Ppia, Bcl2l11, Psma3, Zfyve19, Egr2, Arl8a, Tma7, Ppp1cb, Ipp, Tmem150b, Ptprc, Hspbp1, Nudt6, Gtf3c6, Stoml1, Rab32, Usp20, Cd47,
Tmem161a, Tpp2, Ikbkg, Mbd5, Aldh1b1, Pgm3, Glg1, Taco1, Arhgdib, Maskbp3, Slc5a11, Orai1, Prpf31, Armc7, Arhgap9, Mrpl36, Golga3, Cc2d1b, Prps2, Gtf2a1, Wipf2, Ccnyl1, Mus81, Slc39a9, Cep89,
Skp2, Gm10961, Derl2, Zfp319, Sirt2, Mettl3, Arhgap30, Apbb1ip, Dcxr, Yrdc, Narf, Tyw1, Ywhag, Lrwd1, Tti2, Bhlhe40, Rmnd1, Utp3, Tufm, Cnot6l, Synrg, Eif2b1, Alkbh6, Smc4, Aip,
Slc25a53, Hspe1, Anapc11, Ptbp1, Slc26a11, 2410002F23Rik, Dnah1, Alkbh1, Opn3, Ptcd2, Btbd16, Rab2a, Anks1, Scamp2, Lamtor4, Dctn5, Pheta2, Tceanc, Cars2, Nek1, Zdhhc6, Arpc1b, Slc36a1, Dnttip2, Acbd6,
Phf8, Slc1a5, Gas7, Pdk2, Satb2, Tmem165, Abcc3, Plekha2, Enthd1, Akt1s1, Ccdc9, Tyms, Marveld1, Mef2a, Gm28043, 2310022A10Rik, Usp28, Ssbp1, BC024978, Recql, Mtch1, Ntmt1, Erich1, Tdrd3, Gba1,
Hcar2, Alkbh4, Mgat1, Cox8a, Srp14, Zfp560, Chtop, Gpr108, Xpnpep3, Pef1, Ocel1, Rpl36a, Mrpl32, Glt8d1, Tars2, Ttc27, H6pd, Selenos, Cdc42bpb, Adgre4, Tstd3, Wls, Malt1, Tmc6, Bid,
Gltp, Cdc20, Ghitm, Spata24, Cnpy2, Arpc1a, Mrpl17, Vamp8, Ppp3r1, Tnfrsf13b, Smpd2, Zfp940, Exoc1, Osbpl2, Tgtp1, Mpnd, Acot7, 4933430I17Rik, Dus3l, Tspyl1, Fh1, Zng1, Cyp20a1, Gm10644, Trappc6a,
Ahcy, Ttc17, Cmtm3, Ap2a1, Parp14, Dab2ip, Hspa8, Gm28042, Lima1, Arf1, Ppp1r12b, Lss, Rpl9, Dus2, Arl8b, Arl2bp, Large1, Zfp563, Ms4a6c, Dcun1d5, Zc4h2, Hcfc1r1, Tpx2, Asl, Grwd1,
Mapk14, D16Ertd472e, Ubr2, Ap1s2, Pigk, Ift27, Lilrb4a, Iqsec1, Map10, Slc4a1ap, Psma1, Zkscan17, Ubfd1, Zdhhc24, Ccl2, Arsa, Bms1, Nudt21, Myl4, Cd48, Mrps18a, Homez, Zfp706, Actr1b, Urb1,
Spsb3, Wdr75, Dclre1b, Zbtb20, Pea15a, Sapcd2, Lasp1, Bltp3b, Slc31a1, Phf24, Taf13, C3ar1, Gstm4, Phykpl, Dis3l2, Znfx1, Czib, Rnf40, Ubap1, Mecr, Adrm1, Rrp9, Gm43552, Coq10b, Akr1c12,
Rhoa, Rab40c, Mpdu1, Trp53rkb, Stx4a, Dyrk1a, Fchsd1, Myo7a, Ears2, Nfkbia, Rae1, Serinc5, Usf1, Cblb, Yars2, Parg, Mff, Atp8b2, Edc4, Glipr1, Erlin1, Cand1, Rock2, Zc3h7a, Pheta1,
Txndc9, Trmt6, Hnrnpc, Rps15a, Naa15, Nifk, Ola1, Stk38, Ube2b, Sft2d1, Dph2, Rhbdd1, Spns1, Hk1, Mob3c, Fastk, Nexn, Dnttip1, Svil, Tm9sf2, Tubgcp2, Xrcc3, Pomgnt1, Rad51d, Cutc,
Heatr5b, Srrm1, Ctns, Ctdsp1, Trim11, Zfp27, Poc1a, Mgat2, R3hdm2, Rbm25, Metrnl, Rnf115, Pfdn2, Ap1ar, Yy1, Nudt16, Psmb2, Nxt1, Zbtb33, Nvl, Sbno1, Zc3h15, Nfkbie, Cox6b1, Papss1,
Ints11, Pitpnb, Mrrf, Pgbd1, Plekha4, Dhx16, Supt4a, Vps52, Ddx52, Arrdc1, Sub1, Wnk1, Txn2, Yipf6, Igfbp4, Ndor1, Slc31a2, Toe1, Chchd2, Med4, Tbk1, Osm, Orc6, Vti1b, Cmtm6,
Exoc8, Mrps27, Mrps9, Ep400, Dcakd, Nabp1, Usp34, Gas2l1, Tmed10, Slc17a9, Prpf3, Myd88, Elk3, Exoc5, Tfam, Ankrd13d, Ttc38, Fcf1, Cry1, Cct6b, Pyroxd1, Paqr5, Mocs3, Map1lc3b, Foxred2,
Pdxp, Taok3, Morn2, Skic2, Ranbp9, Nudt16l1, 4930503L19Rik, Cdc14b, Mtmr9, Mrm2, Dlg1, Ube2n, Cd300lb, Ube2r2, Iars2, Atp6v1g2, Frg1, L3mbtl2, Nkap, Cox16, Vps72, Ccdc122, Rnf31, Cdipt, Btf3l4,
Slc1a4, Rnaseh1, Pnisr, Gm29394, Man1a, Jrkl, Gcc1, Ufl1, Dtymk, Zbed6, Dusp3, Slfn2, Immt, Hyls1, Cdin1, Dpm3, Tpgs1, Ltn1, Chac2, Brca2, Ticrr, Rabgap1, Cdk5rap3, Rac1, Pcgf1,
Ifi211, Mrpl24, Mindy1, Zmat2, Brwd3, Tsr3, Sp4, Cfap54, Manf, Ift70a2, Cdc37, 6030452D12Rik, Msl2, Pex11a, Ppp1r15a, Ndufb6, Tmem106a, Irf3, Mid1, Tuba1a, Zbp1, Ifnar1, Paxbp1, Slc9a9, Grb2,
Ctsa, Ap1b1, Yju2, Coa3, Tmbim4, Gm20431, Abhd17b, Gorasp1, Pcbp1, Sbds, Rmp64, Ciao1, Pgrmc2, Rfc5, Nop53, Efemp2, Lrrc75a, Kctd5, Cic, Stat3, Usp42, Ccdc77, Ms4a7, Osbp, Zfp710,
Pcdhgc3, Sack1h, Coq6, Gde1, Top1, Fam161a, Nadsyn1, Cep83, Bzw1, Utp23, Mrps16, Pdcd11, Fpr1, Dnajc14, Cactin, Zfp777, Rpp38, Napepld, Abr, Pex16, Calm2, Clec10a, Lrrc40, Zscan2, Zc3h12a,
Nccrp1, Rpa3, Akap11, Foxd2, Ifih1, Rps10, Tpd52l2, Rnf38, Cage1, Syk, Chmp4b, Lzic, BC035044, Efhd2, Klhl6, Spc25, Il11ra1, Chmp6, Ltbr, Prmt9, Ncbp2as2, Npm3, Hsf1, Vps51, Lrpap1,
Fv1, Trip12, Rpl10a, Trmt5, Arv1, Idh3g, Zswim8, Kdm8, Tnpo3, Cops3, Psma2, Grpel1, Zfp629, Mcoln2, Gatad2b, Vdac1, Clba1, Strap, Rps14, Higd2a, Tut4, Rbm47, Spout1, Vps13b, Ncln,
Atp5pb, Mettl8, Slc8b1, Vta1, Seh1l, Wasf1, L3hypdh, Yae1d1, Chm, Ccdc69, Pik3r2, Tmem39a, Pcgf3, B230307C23Rik, Zc3hc1, Pus3, Pfdn6, Rnf167, Rnf181, Lgals8, Pdcd7, Cers5, Abcc5, Fnbp4, Mphosph10,
Xab2, Napg, Bbs7, Nup188, Arel1, Mrpl11, Bpgm, Arcn1, Dok3, Epm2aip1, Map3k14, Foxred1, Akr1e1, Psmd8, Ccdc163, Gm28778, Tmem156, Prrg1, 4933424G06Rik, Cep104, Ntaq1, Arhgef2, Rnls, Ndfip2, Inip,
Mcm8, Fyco1, Ubl3, Ubr1, Tmem161b, Pik3r5, Lsm2, Mea1, Phlda3, Tubgcp4, Trmt2a, Mapk3, Kdm4c, Ids, Pygl, Gzf1, Aurka, Nelfb, Arhgap15, Aldoa, Cnot8, Mphosph8, Maf1, Pms1, Lrrc8a,
Mmab, Rpsa, Fau, Ms4a4c, Bcl2a1d, Nagk, Psme4, Tasor2, Sox4, Slc30a9, Rfc3, Zfp568, Ufsp1, Lysmd3, Fbxl19, Hpcal1, Parl, Rab4b, Map2k7, Lst1, Prelid3b, Ube3b, Uggt1, Ttc13, Rcbtb1,
Exd1, Akap10, Appl1, Neurl2, Utp6, Odf2l, Atp5pf, Pogk, Yif1b, Smc6, Atp6v1f, Isg20l2, Hspa1l, E130116L18Rik, Slc2a6, Bod1, BC025920, Edrf1, Idh3b, Eif3j1, Morc2a, Ppp2r5e, Wrap53, Zfp655, Ndufb2,
Nectin2, Tmco4, Usp1, Tomm5, Rundc1, Uqcr11, Zfp189, Ipmk, Hemk2, Arhgap45, Rdm1, Ccnh, Phc3, Marchf1, Gsk3b, Lbh, Rps6ka4, Asph, Rwdd1, Pex6, Hcst, Atp6v0a2, Itpr3, Arhgef37, Eif2ak1,
Ube2v1, Mfsd8, Zfp62, Hgsnat, Nop16, Colgalt1, Psme3, Pcx, Nsrp1, Snx4, Spg11, Tbc1d1, Mtch2, Znhit1, Aldh16a1, Zhx2, Prpf8, Tyw5, Smdt1, Zdhhc7, Mgat4a, Tef, Zc3h6, Tsen34, Ikbke,
Mrpl40, Mterf2, Coro2a, Ncor2, Arrb1, Wnt6, Grhpr, Ccdc137, Polr2m, Sumo3, Echs1, Mlh1, Pou2f2, Haspin, Zbtb7a, Rsbn1, Yars1, Tyrobp, Tbl1xr1, Nup93, Eif2b2, Chchd2l2, Zswim3, Nutf2, Rcc1,
Sdhaf3, Gtpbp10, Cog8, Cnot3, Psmc6, Mcts1, Rcbtb2, Bacc1, Plxnc1, Man2b1, Frmd6, Dpp8, Epo, Slc15a4, Ip6k2, Fblim1, Nadk, Snx13, Dynlrb2, Nup155, Tmem9b, Il1rn, Immp2l, Ebi3, Fem1a,
Gtf2e1, Casp8, Raly, Fkbp15, Rpl30, Tor2a, Pgam5, Slc29a3, Aen, Sgpl1, Myh9, Rnf135, Supt7l, Mrpl21, Nt5c3, Stk36, Fkbpl, Dock10, Xpo4, Cpne1, Rnf14, Cdc42bpg, Pigh, Nsun5, Trmt11,
Whr1, Eif1ad, Tbc1d9, Ascc2, Gabarapl2, Uhmk1, Cox7b, Acsl4, Mrpl48, Usb1, Slc12a4, Rnpep, Hspa1b, Alg8, Znhit2, Serpinb12, Msto1, AU040320, Zdhhc13, Cip2a, Cog3, Mapre2, Rttn, Pik3c3, Tmtc3,
Epb41l5, Eif6, Kctd10, Cyfip1, Fbxo42, Hjurp, Pdss2, Ebna1bp2, Golga7, Yipf3, Zfp790, Pex11g, Zer1, Mfap1b, Dpysl2, Pts, Mroh8, Nfam1, Zfp260, Slc66a3, Dgkd, Gle1, Ppm1g, Pphln1, Dpy19l3,
Fbxo46, Dnpep, Pus10, Paics, Slc38a7, Zfp747l1, Cdv3, Tcea1, Inpp5a, Ctu1, Mki67, Ssna1, Snrnp70, Nudt7, Ppp1r15b, Cdc40, Elp2, Haus2, Phb1, Trim27, Cenpw, Tcirg1, Glb1, Cmpk1, Mrpl54,
Taf4, Stra6l, Nmi, Arhgef18, Bod1l, Eef1d, Fabp3, Bcdin3d, Aplf, Snapc2, Ccdc191, Tsnaxip1, Agmo, Sft2d2, Med30, Med14, Trappc8, Tep1, Zpbp, Ftsj3, Slc25a23, Limch1, Ankrd54, Rbbp4, Ntan1,
Zbtb5, Adsl, Ccne1, Polr3a, Slc35b2, Ap5b1, Madd, Mex3a, Cyb561d1, Bnip3l, Uxt, Zfp113, Ppp2ca, Zfp605, Iscu, Trmt1l, Blmh, Kat14, Idh1, Cables2, Taf9, Polq, Atp6v0e, Cfap61, Psmb3,
Ramac, Rrs1, Higd1a, Ccdc40, Oxld1, Dennd6b, Incenp, Zfp677, Wdhd1, Puf60, Kif22, Nos2, Dguok, Elof1, Abhd12, Pnn, Slc33a1, Pold3, Stradb, Mcl1, Cdkn1a, Alg3, Sh2b2, Serpinb9, Cyb5r4,
Mllt3, Edem1, Tdg, Tnks, Hexim1, Otud1, Dhx36, Ube2z, Rora, Fpgt, Ino80e, Ubn2, Tmem59, Ppwd1, Tmed3, Rnf44, Slc43a2, Banp, Clec5a, Rps6kc1, Cog2, Setmar, Katnb1, Eml6, Syngr2,
H2ac7, Acsl3, Yipf4, Dxo, Zfand1, Lrrc49, Tbc1d22a, Ikbip, Epn1, Zfp93, Gemin4, Usp15, Tmem106b, Rgs7bp, Kif13a, Bmal1, Dock11, Liph, Whamm, Cox17, Thg1l, Nit1, Psmc3, Cd82, Usp33,
Hddc2, Prps1l3, Rgp1, Id3, Babam1, Nrdc, Tctn1, Eef1b2, Capn10, Timm21, Gsk3a, Map3k6, Mrm1, Aptx, Rpl35, Ovca2, Pdik1l, Fancm, Mapk1, Slc16a14, Cenpx, Trf, Zfp961, Tmem106c, Prkcd,
Lin7c, Tnfsf13, Otulin, Ap3s2, Rab39a, Zbtb22, Crebzf, Arfgap1, Gm5475, Urb2, Vamp3, Dcp2, Mtbp, Aif1, Plbd2, Mfn1, Slc25a44, Itm2c, Ubc, Pias3, Phf11a, Larp4, Stx8, H2ac8, Rpl4,
Cdk12, Ccs, Glb1l, Dpp9, Timm23, Tdrkh, Ube2d1, Arih1, Lipt1, Nras, Lrif1, Tcof1, Maip1, Dab2, Gm28539, Rsf1, Sco1, Ebag9, Ddx51, Gbp7, C2cd2l, Nup35, Bcap31, Ilk, Nmrk1,
Fam174c, Fbxo33, Synj2, Phf14, Ranbp3, Plod3, Ube4b, Rabep2, Appl2, Fam149b, Rab36, Cul3, Srrm2, Ttc12, Mybl2, P4hb, Cenpo, Hars2, Ppif, Tmem160, S100pbp, Nol10, Abcb7, Sclt1, Ywhaz,
Dnajc25, Pdf, Txndc16, Utp11, Slc45a4, Adam3, Dnajb6, Dido1, Tfec, Sdr42e1, Nktr, Ino80b, Fbxl9, Itpkc, Dhx35, Wac, Ptp4a1, Jarid2, Iqgap3, Tor1b, C5ar1, Ccdc181, Fam91a1, Suco, Terf2,
Pkib, Ybx1, Snx20, Gpd2, Pnpo, Nucb2, Mllt11, Szrd1, Matn3, Pinx1, Fuca1, Cwc15, Supt6, Trp53bp1, Cbfa2t2, Scyl3, Shoc2, Zfp953, Ufd1, Ppox, Nom1, Slc25a4, Kif20b, Zc3hav1, Ppp1r14b,
Moap1, Dok1, Poglut2, Tex10, Zfp574, Zc3h10, Morc3, Srd5a3, Zfp84, Nek9, Trpm8, Xrn2, Tmem175, Cul9, Zfp251, Rwdd3, Fancl, Cd72, Tomm6, Sigmar1, Birc3, Psmb5, Ifitm2, Alg12, Yju2b,
Isoc2b, Trappc6b, Cdk20, Slc25a28, Zfp60, Homer3, Alg1, Taf1b, Pygo2, Prr14l, Lyn, Dennd6a, Lnpep, Cdk13, Brms1, Chek2, Vps4b, Aph1a, Ccpg1, Jak2, Dync1li1, Zbtb8os, Eipr1, Wdr45, Sirt3,
Olfm1, Smim14, Rngtt, Mlkl, Pigf, Hltf, Rpl18, Zfand2a, Fiz1, Jmjd6, Gabpa, Haus3, Zmynd8, Il3ra, Twnk, Lamtor1, Mcm2, Mysm1, Shkbp1, Aspscr1, Wdr1, Hnrnpm, Dnal4, Extl3, Fbxl13,
Prkar1a, Rbm41, Clic4, Pola1, Ing3, Thumpd3, Mrpl16, Alg10, Alg13, Aoah, Rad9a, Dgat1, Sugt1, Rwdd2a, Pigb, Vcp, Hp1bp3, Rab33b, Mief1, Ensa, Ppp2r3d, Ca9, Parp3, Cops7b, Rars1,
Mrpl12, Msh3, Aunip, Cers2, Id2, 2310033P09Rik, Sec16a, Tspan8, Anxa3, Tmem167b, Arhgap19, Dimt1, Rogdi, Ddb2, Trappc9, Trex1, B3galt5, Steap3, Atm, Rps15, Pym1, Wdr3, Polr2c, Ube2s, Zfp65,
Timm17b, Unc93b1, Ctdp1, Srsf5, Sertad3, Copb2, Nup37, Mettl15, Mrpl10, Nubpl, Btf3, Trim6, Cfap97d1, Nlrp3, Tle6, Exo1, Hnrnpa0, Decr1, Ncf4, Arl4d, Ppm1f, Cfap119, Ube2t, Dohh, Cops8,
Faap24, Cebpg, Farsb, Wdr11, Pigc, Arpp19, Hsd17b12, Uba52, Rheb, Tiprl, Brd7, Gripap1, Chic2, Pias4, Xaf1, Ebp, Gabpb2, Abcd1, Csf2rb, Smg7, Commd1, 1810062G17Rik, Pls3, Hgf, Rab1a,
Gatc, Fbxo6, Ncoa2, Ripor2, Saal1, Tubg1, Hspa4, Slc30a6, Zdhhc12, Pilrb2, Idnk, Nsd3, Cetn3, Bloc1s3, Ddx19a, Tmem9, Smarcc1, Pcif1, Tmigd3, Ccl27a, Snrnp27, Ptcd1, Eif4b, Ormdl2, Wdr36,
Ankrd42, Ppp6r1, Ino80c, Bola1, Scfd1, Paip2, Mettl13, Cep41, Htra2, Ipo11, Gys1, Entr1, Dglucy, Dcph1, Accs, C130050O18Rik, Crkl, 2310057M21Rik, Srsf4, Cntrl, Ctr9, Scrib, Glt6d2, Resf1, Borcs7,
Churc1, Psmd3, Gm28051, Itpkb, Ccdc126, Gnpat, Ccdc39, Park7, Msr1, Stx5a, Nr1d2, Tbc1d14, Pdp1, Slf1, Vpreb1a, Psap, Chuk, Gm28041, Hspa14, Ptpn12, Dhrs7, Gpr137c, Rapgef3, Rad51, Zfp36,
S100a1, Itgb5, Wdr37, Gm12258, Pkn3, Sphk2, Xndc1, Ubb, Cdc50a, Kdm3a, Dhodh, Plod1, Ezr, Nkapl, Pabir2, Kbtbd7, Tac4, Ndufa9, Zfp451, Mmgt2, Ints5, Rpf2, Diaph3, Tfip11, Tfb2m,
Nup133, Dnajc3, Ticam1, Pex13, Rsl1, Hnrnpd, Siah1b, Orai3, Cox5b-ps, Rrp12, Zfp772, Mcub, Ccdc180, Cops7a, Dock3, Aatk, Bop1, Alg5, Cpox, Zfp26, Cct4, Tmem41b, Pip5k1c, Thop1, Stat5a,
Zfr2, Nsdhl, Fgfbp3, Drc10, Tmem242, Wsb2, Ahrr, Nme2, Zdhhc5, Alox5ap, Mapt, Mtif2, Hsph1, Rpl15, Irag2, Cox7a2, Eeig2, Sass6, Slirp, Tapbp, Zfp773, Srf, Ube2j2, Cyp4v3, Sfxn5,
Zfp457, Prkag2, Mrpl38, Spop, Mapre3, Tstd2, Ilrun, Clns1a, Exoc7, Larp4b, Rbm3, Dennd2d, C1qb, Wdr74, Med19, Oaz1, Slc33a2, Slco2b1, Nceh1, Gla, Slc7a6os, Cep57l1, Fcgr4, Timcc, Lmbrd2,
Herc2, Sash3, Exd2, Ddx39b, Ssr1, Crcp, Ehd4, Zfp974, Tet2, Ddx24, Pfkp, Zfp512, Gas2, Kctd12, Zfp11, Noazfp, Cdk18, Rnf146, Zbtb18, Tepsin, Rapgef1, Gm11992, G2e3, Trmt2b, Akip1,
Srfbp1, Gimap6, 4930544D05Rik, Phtf1, Slfn5, Fcgr1, Lilrb4b, Rbm27, Gnpnat1, Cradd, F8, Ddx18, Zfp473, Snrpb2, H2ac13, Tial1, Map4k2, Slc3a2, Zfp972, Inafm2, Uba5, Wdr89, Arpc2, Rab2b, Thoc2,
Leprot, Ywhaq, Uchl3, Sfswap, Gmip, Hacd4, Ggn, Pdxdc1, Xrcc4, Fbxo25, Rbm12, Rrp15, Gapt, Dhfr, Zcchc7, Anapc16, Lsg1, Tsc2, Ipo9, Herc4, Unc50, Rbck1, Cmtm7, Gm28036, Pomp,
Cirbp, Zfp740, Rnase4, Bet1l, Arrdc2, Diaph2, Dscc1, Exosc4, Lrrc25, Rnf20, Rras, Fos, Plcb4, Tmem184c, Orc5, Edem3, Csgalnact2, Naxd, Nolc1, Mks1, Anapc4, Usp45, Ufm1, Naa30, Uspl1,
Pla2g4a, Kantr, Aamp, Ccdc22, Itgal, 4833439L19Rik, Psmd14, Cdc25b, Igbp1, Tardbp, Nip7, Usp8, Tbcel, Tns1, Mrps18c, Rere, Armc1, Gatad2a, Usp3, Drg1, Cyb5d1, Frs3, Fzr1, Slc39a13, Gm5447,
Tmem94, Slc25a38, Ptrh1, Gorab, Adck1, Eaf1, Sh3bp1, Pak4, Mkrn1, Sorbs3, Brf1, Jkamp, Vps26c, Rpl36, Spata33, Ankrd10, Morn1, Adamts10, Hsp90b1, Setd3, Crot, Slamf9, Tmc3, Psmc4, Cops4,
Ube2d3, Rassf5, Lamtor5, Acad11, Ttbk2, Rsu1, Naip2, Bbs4, Cep250, Rsad2, Dnah2, Mettl5, Ferry3, Spp1, Trit1, Gsdmd, Csnk1d, Cdkl2, Mtmr10, Larp7, Mis18a, Peli1, Map3k11, Cbll1, Coa6,
Ccdc186, Ankdd1b, Tradd, Atad3a, Commd9, Ifitm6, Sesn1, Clta, Kcnab2, Emc7, Rps16, Pon3, Tpmt, Ate1, Zzef1, Ankra2, Dalrd3, Ptpn21, Tspan17, Tspan32, Cwc22, Pik3ca, Mettl25b, Zdhhc18, Zfp51,
Rps19, Itgb1bp1, Recql5, Bbs12, Slc9a8, Atp7a, Adgb, Ppil1, Kdm5d, Mfap3, Rhoh, Zfp871, Zfp169, Gbp6, Fmc1, Agrp, Klf11, Cdc42ep4, Crtc2, Polr2h, Polr3h, Srsf9, Psmc5, Slc39a3, Ddx25,
Atrn, Etv4, Xbp1, Sec24b, Fen1, Lpar6, Sfxn4, Styxl1, Slc25a15, Eaf2, Tomm7, Dgcr8, Rcan1, Slc52a3, Gm10384, Gmpr2, Sacs, Ifi209, Nsun7, Lrch3, Myl12b, Eif5b, Gdi2, Ppp1r35, Hnrnpr,
Capn1, Acvr2b, Rrp1, Selenoh, Eif1, Airim, Kif16b, Tob2, Usp11, Gtf2f2, Tom1l2, Agpat1, Cdca2, Sh3gl1, Tmem129, Utp25, Phb2, Dnai1, Tvp23b, Snrpd2, Map3k8, Eif1a, Agtpbp1, Dmac1, Ints3
